Organism: Homo sapiens
Source: GenCC gene-disease validity submissions

Genes (1):
- PLP1 (proteolipid protein 1): supportive (x-linked, Orphanet) PMID:20301361

Disease: Pelizaeus-Merzbacher disease, classic form
Identifier: MONDO:0017222
